GRID2IP (Homo sapiens): relations recorded in curated interaction databases

GRID2IP interacts with BAIAP2L1 (IntAct/DIP) [PMID 21098279]; GRID2 (BioGRID) [PMID 11826110]; RPS6KA1 (BioGRID) [PMID 30726710]; YWHAB (IntAct/BioGRID) [PMID 28514442, 33961781]; YWHAG (IntAct/BioGRID) [PMID 28514442, 33961781]; YWHAH (IntAct/BioGRID) [PMID 28514442, 33961781].